Disease: brachyolmia
Species: Caenorhabditis elegans
Database: Alliance of Genome Resources disease annotations
Description: An osteochondrodysplasia characterized by generalized platyspondyly without significant long bone abnormalities and short stature.
Identifier: DOID:0050690
Synonyms: brachyrachia
Parent terms: is a osteochondrodysplasia
Evidence codes: IEA electronic annotation

Associated genes (2):
- osm-9 (Ion transport domain-containing protein): implicated via orthology, IEA based on TRPV4 (Hsa)
- ocr-4 (Ion transport domain-containing protein): implicated via orthology, IEA based on TRPV4 (Hsa)
